Cancer-associated fibroblast, Undefined, Undefined
Homo sapiens, CellMarker 2.0

Papers: In search of definitions: Cancer‐associated fibroblasts and their markers. International journal of cancer 2019 (PMID 30734283) | Crosstalk between cancer-associated fibroblasts and immune cells in the tumor microenvironment: new findings and future perspectives. Molecular cancer 2021 (PMID 34635121)
Tissue: Undefined
Condition: Undefined

Marker genes (4):
- COL11A1 (collagen type XI alpha 1 chain): review (PMID 30734283)
- FAP (fibroblast activation protein alpha): review (PMID 34635121)
- FSP-1: review (PMID 34635121)
- α-SMA: review (PMID 34635121)
